Gene set: bloom syndrome
Species: Homo sapiens
Database: Harmonizome dataset DISEASES Text-mining Gene-Disease Association Evidence Scores
Description: OMIM mapping confirmed by DO. [SN]. (Human Disease Ontology, DOID_2717)
Set type: disease
Association: gene-disease associations from automated text-mining of biomedical literature
Measurement: association by text-mining

Genes (102):
BLM, WRN, RECQL, RMI1, RECQL5, RECQL4, RMI2, MUS81, RAD51, TOP3A, SPIDR, GEN1, FANCM, RAD54L, LIG1, SMC5, EME1, ATM, SLX4, TREX2, RAD52, GNG7, RAD17, NSMCE2, FANCD2,
H2AX, RAD51D, FEN1, POT1, ERCC2, BSX, HTR5A, FANCI, BRCA1, CAMKV, PML, MSH4, BRCA2, PKM, MRE11, LIG3, UNG, MCM8, TP53, BRIP1, RFXANK, DNA2, CDC7, WRNIP1, CD3G,
RAD18, TOPBP1, MSH5, UBE2N, ATRX, HTR1F, FANCC, XRCC5, SUMO1, GPR148, SUMO3, FERMT1, ERCC6, OPHN1, C1QBP, SUMO2, SERPINB8, ERCC3, CDA, XRCC6, TOP2B, FANCA, EYA1, PLK2, PCNA,
MSH3, FANCF, CHEK1, DDB1, DAXX, TOP1, DNAH8, NBN, AGL, SP100, MCOLN1, CDIPT, LIG4, NUCLEOLIN, CASP6, RNF168, APEH, DLK1, APRT, ERCC4, RAD50, E2F3, CDC25C, ATR, RNF8,
ERCC5, COX5A
